Compounds and their targets, DrugCentral
Organism: Homo sapiens

telithromycin: KCNH2 (pIC50 4.4; ion channel)
cetirizine: KCNH2 (pIC50 4.52; ion channel); HRH1 (antagonist; mechanism of action; pKi 7.91; gpcr); TEK (pKd 4.05; kinase)
daclatasvir: KCNH2 (pIC50 4.53; ion channel)
beclabuvir: KCNH2 (pIC50 4.61; ion channel)
pilsicainide: KCNH2 (pIC50 4.69; ion channel); SCN4A (blocker; mechanism of action; pIC50 4.377; ion channel)
ouabain: KCNH2 (pIC50 5.009; ion channel); ATP1A1 (transporter); STAT3 (pIC50 5.94; transcription factor)
cibenzoline: KCNH2 (pIC50 5.06; ion channel); KCNJ11 (ion channel); HCN4 (pIC50 4.33; ion channel)
lopinavir: KCNH2 (pIC50 5.07; ion channel); ABCB1 (pIC50 4.99; transporter)
lumefantrine: KCNH2 (pIC50 5.09; ion channel)
lemborexant: KCNH2 (pIC50 5.21; ion channel); HCRTR1 (antagonist; mechanism of action; pKi 8.22; gpcr); HCRTR2 (antagonist; mechanism of action; pKi 8.52; gpcr)
dolasetron: KCNH2 (pIC50 5.226; ion channel); HTR3A (antagonist; mechanism of action; pKi 7.698; ion channel)
acetylmethadol: KCNH2 (pIC50 5.66; ion channel); OPRM1 (agonist; mechanism of action; gpcr)
arsenic trioxide: KCNH2 (pIC50 5.824; ion channel); TXNRD1 (inhibitor; mechanism of action; enzyme)
paliperidone palmitate: KCNH2 (pIC50 5.89; ion channel); DRD2 (antagonist; mechanism of action; gpcr); HTR2A (antagonist; mechanism of action; gpcr)
eltrombopag: KCNH2 (pIC50 6.16; ion channel); MPL (agonist; mechanism of action; pEC50 7.42; membrane receptor)
terodiline: KCNH2 (pIC50 6.3; ion channel)
rilpivirine: KCNH2 (pIC50 6.3; ion channel)
bedaquiline: KCNH2 (pIC50 6.43; ion channel)
mizolastine: KCNH2 (pIC50 6.456; ion channel); ALOX5 (enzyme); HRH1 (antagonist; mechanism of action; pKi 8.84; gpcr)
azimilide: KCNH2 (pIC50 6.4; ion channel)
vinpocetine: KCNH2 (pIC50 7.41; ion channel); PDE1A (pIC50 5.1; enzyme); PDE1C (inhibitor; pIC50 4.3; enzyme)
lidoflazine: KCNH2 (pIC50 7.8; ion channel); SLC29A1 (pKi 6.55; transporter)
sparfloxacin: KCNH2 (pKi 4.413; ion channel)
halofantrine: KCNH2 (pKi 5.12; ion channel)
myrtecaine: KCNH2 (pKi 5.316; ion channel)
betrixaban: KCNH2 (pKi 5.75; ion channel); F2 (pIC50 4.75; enzyme); F10 (inhibitor; mechanism of action; pIC50 8.824; enzyme)
minoxidil: KCNJ1 (pIC50 6.97; ion channel); ABCC9 (opener; mechanism of action; ion channel); KCNJ11 (opener; mechanism of action; ion channel)
nicorandil: KCNJ11 (pIC50 5.886; ion channel); KCNJ1 (pIC50 5.95; ion channel); NPR1 (pEC50 7.2; enzyme)
butylphthalide: KCNK2 (blocker; pIC50 7.222; ion channel)
flupirtine: KCNQ2 (activator; pEC50 5; ion channel); KCNQ3 (ion channel); SHMT2 (pIC50 6.03; enzyme)
linopirdine: KCNQ2 (blocker; pIC50 5.3; ion channel); KCNQ5 (blocker; pKd 4.8; ion channel); KCNQ4 (blocker; pIC50 4.9; ion channel)
diosmin: KDM1A (pIC50 4.99; enzyme)
ramucirumab: KDR (antibody binding; mechanism of action; pKd 10.3; kinase)
avapritinib: KIT (inhibitor; mechanism of action; pIC50 9.57; kinase); PDGFRA (inhibitor; mechanism of action; pIC50 9.62; kinase)
elliptinium: KIT (pIC50 6.4; kinase); PDGFRA (pIC50 6.15; kinase); FGFR3 (pIC50 6.3; kinase)
gallium (68Ga) gozetotide: KLK3 (binding agent; mechanism of action; pKd 7.57; surface antigen)
lanadelumab: KLKB1 (antibody binding; mechanism of action; pIC50 10.05; enzyme)
berotralstat: KLKB1 (inhibitor; mechanism of action; pIC50 7.8; enzyme)
ecallantide: KLKB1 (inhibitor; mechanism of action; pKi 10.602; enzyme)
sotorasib: KRAS (inhibitor; mechanism of action; pIC50 7.03; enzyme)
